Organism: Homo sapiens
Source: Harmonizome dataset GO Biological Process Annotations 2025
Set type: biological process
Association: gene-biological process associations from curated gene annotations
Measurement: association by literature curation

Genes (8):
CDK1, EPHA4, NF1, OPALIN, QKI, SLC45A3, SOX1, TNFRSF21

Set: regulation of glial cell differentiation
Any process that modulates the frequency, rate or extent of glia cell differentiation. (Gene Ontology, GO_0045685)
Link: http://amigo.geneontology.org/amigo/term/GO:0045685
